Popov-Chang syndrome
Caenorhabditis elegans, Alliance of Genome Resources disease annotations

An autosomal dominant intellectual developmental disorder characterized by global developmental delay and impaired intellectual development with poor or absent speech that has material basis in heterozygous mutation in the YWHAZ gene on chromosome 8q22.

Identifier: DOID:0070709
Synonyms: NEDISDF; neurodevelopmental disorder with impaired speech and dysmorphic features; POPCHAS
Parent terms: is a autosomal dominant intellectual developmental disorder; is a speech disorder
Evidence codes: IEA electronic annotation

Associated genes (2):
- ftt-2 (14-3-3 domain-containing protein;14-3-3-like protein 2): implicated via orthology, IEA based on YWHAZ (Hsa)
- par-5 (14-3-3 domain-containing protein;14-3-3-like protein 1): implicated via orthology, IEA based on YWHAZ (Hsa)
